positive regulation of cholesterol efflux (GO:0010875)
Rattus norvegicus, miEAA, GO Annotations indirect mature

microRNAs (7):
rno-miR-93-5p, rno-miR-9a-5p, rno-miR-27a-5p, rno-miR-34a-5p, rno-miR-200a-3p, rno-miR-138-5p, rno-miR-140-5p
